Organism: Mus musculus
Source: miEAA, miRBase Seed family mature

microRNAs (1):
- mmu-miR-1931

microRNA set: UGCAAGG
